microRNA set: protein-arginine omega-N monomethyltransferase activity (GO:0035241)
Species: Homo sapiens
Database: miEAA, GO Annotations indirect mature

microRNAs (47):
- hsa-miR-10b-5p
- hsa-miR-2276-5p
- hsa-miR-24-1-5p
- hsa-miR-24-2-5p
- hsa-miR-30a-5p
- hsa-miR-30b-5p
- hsa-miR-3127-3p
- hsa-miR-3135a
- hsa-miR-329-3p
- hsa-miR-330-3p
- hsa-miR-361-3p
- hsa-miR-362-3p
- hsa-miR-378a-5p
- hsa-miR-3914
- hsa-miR-3919
- hsa-miR-3921
- hsa-miR-3925-5p
- hsa-miR-3939
- hsa-miR-3943
- hsa-miR-4251
- hsa-miR-4323
- hsa-miR-4329
- hsa-miR-4330
- hsa-miR-4653-5p
- hsa-miR-4756-3p
- hsa-miR-484
- hsa-miR-5001-3p
- hsa-miR-5699-5p
- hsa-miR-574-3p
- hsa-miR-617
- hsa-miR-6505-3p
- hsa-miR-6512-3p
- hsa-miR-656-3p
- hsa-miR-6720-5p
- hsa-miR-6756-3p
- hsa-miR-6761-5p
- hsa-miR-6778-3p
- hsa-miR-6791-3p
- hsa-miR-6829-3p
- hsa-miR-6836-3p
- hsa-miR-6849-3p
- hsa-miR-6856-3p
- hsa-miR-6895-5p
- hsa-miR-766-3p
- hsa-miR-7856-5p
- hsa-miR-8485
- hsa-miR-877-3p
